Organism: Homo sapiens
Source: miEAA, miRTarBase mature

microRNAs (2):
hsa-miR-195-5p hsa-miR-335-5p

microRNA set: TMC6
